Compounds and their targets, DrugCentral
Organism: Staphylococcus epidermidis (strain ATCC 35984 / RP62A)

novobiocin: DNA gyrase (gyrB|gyrA; inhibitor; mechanism of action; enzyme)
